# Rescinnamine Action Pathway

Organism: Homo sapiens
Source: SMPDB, Enrichment Map gene sets

Genes (3):
ACE, AGT, REN

Identifier: SMP0000155
